# Interleukin-10 signaling

Organism: Homo sapiens
Source: miEAA, miRPathDB Reactome mature

microRNAs (5):
- hsa-miR-146a-5p
- hsa-miR-21-5p
- hsa-miR-223-3p
- hsa-miR-24-3p
- hsa-miR-98-5p
